Organism: Mus musculus
Source: Gene Ontology annotations
Aspect: molecular function
Evidence codes: IEA electronic annotation; ISO sequence orthology

Genes annotated directly (2):
- Actn2 (actinin alpha 2): enables, IEA; ISO
- Tcap (titin-cap): enables, IEA; ISO

GO term: titin Z domain binding
Binding to a titin Z protein domain, which recognizes and binds to the C-terminal calmodulin-like domain of alpha-actinin-2 (Act-EF34), adopts a helical structure, and binds in a groove formed by the two planes between the helix pairs of Act-EF34.
Identifier: GO:0070080
Synonyms: Z repeat domain binding
Parent terms: is a protein domain specific binding
